# C-X-C motif chemokine 12 receptor activity

Organism: Bos taurus
Source: Gene Ontology annotations
Aspect: molecular function
Evidence codes: IEA electronic annotation; ISS sequence or structural similarity

Combining with the C-X-C motif chemokine 12 (CXCL12) and transmitting the signal from one side of the membrane to the other to initiate a change in cell activity.

Genes annotated directly (1):
- CXCR4 (C-X-C motif chemokine receptor 4): enables, IEA; ISS

Identifier: GO:0038147
Synonyms: CXCL12 receptor activity; stromal cell-derived factor-1 receptor activity
Parent terms: is a C-X-C chemokine receptor activity
